Organism: Mus musculus
Source: miEAA, NPInter mature

microRNAs (6):
mmu-miR-129-2-3p mmu-miR-151-3p mmu-miR-296-5p mmu-miR-326-3p mmu-miR-330-5p mmu-miR-7061-3p

microRNA set: Yme1l1
